UDP-glucosyltransferase activity
Homo sapiens, miEAA, miRPathDB GO Molecular function mature

microRNAs (1):
- hsa-miR-219a-2-3p
